Prrx1 (paired related homeobox 1)
Mus musculus, ChIP-Atlas target genes

Method: ChIP-seq peaks within 1 kb of the transcription start site, averaged over public experiments; at most 1,000 genes are listed

Genes ranked by mean peak score (194):
Asmt, Sspn, Emilin1, Zfp408, Col16a1, Dux, Ptprs, Rttn, Pcolce, Mon1b, Olfml3, Sash1, Kmt2a, Nab2, Trim24, Gng8, Nid2, Svep1, Exoc3l2, Clmp, S1pr2, Cep126, Sfi1, Hip1, Dusp23,
Fbln5, Il11ra1, Hexim2, Snx17, Eif2b4, Apobec2, Snx12, Tmem167b, Sharpin, Maf1, Samd9l, Pbx2, Septin11, Sin3a, Alkbh5, Poc5, Nckap5, Rcor1, Tmem119, Tmem106c, Ppm1b, Spata31e2, Sp1, Dclk2, Pacrgl,
Ccz1, Epb41l3, Mmp27, Tppp3, 1600014C10Rik, Dhx16, Zfp984, Thy1, Ido1, Cfap300, Prorp, Sertad4, Gm51598, Dnm2, Zfp960, Knl1, Rab3il1, Myo10, Tmem259, Yap1, Tcte3, Nfix, Dynlt2a2, Ermardl1, Dynlt2a3,
Prkab1, Acp6, Gm3667, Dlc1, Timm10, Efemp2, Osbp, Ppp6r3, Cstf2t, Ccdc107, Tuba1b, Mcrs1, Hnrnpc, Fbxw2, Clcn3, Sh3gl1, Ermardl2, BC107364, Hjurp, A730008H23Rik, Fgfr2, Pate1, Gm13290, Gm13289, Gm13285,
Anxa5, 1810062G17Rik, Sertad2, Pikfyve, Isy1, Idh1, Gtpbp1, Gm21190, Atp5f1b, Gsto1, Pik3r3, Pkd1, Flad1, Rbbp5, Fam53a, Fgf7, Slc39a13, Defb2, Tbc1d10b, Mylpf, H2-T23, Srpk2, Hmg20b, Zc3h6, Tle6,
Ranbp9, Fam98c, Cabyr, Bsdc1, Gsta13, Sp2, Tcerg1, Rps5, Mapre2, Wwox, Stt3a, Tdrkh, Prpf18, Obi1, Miip, Med6, Fv1, Vgll4, Traf7, Brd3, Ppm1k, Nub1, 4933402D24Rik, Prpf40b, Pla2g15,
Hdac4, Calml4, Acvr2b, Dab2, Zfp952, Nhlrc2, Dclre1a, Creb3l2, Zfp869, Gm51573, Pdgfrb, Mrc2, Ift56, Smad1, Ogt, 2610042L04Rik, Mbnl1, Dcun1d5, Zfyve26, Rad51b, Osgin2, Anapc15, Ushbp1, Babam1, Gm14137,
B3gnt9, Rell1, Mtbp, Mrpl13, Gm13276, Cstdc2, Agfg2, Rab5b, Nlk, Dcaf15, Mars1, Usp1, Aplp2, Map3k3, Lmnb2, Kdm1a, Irs2, Cops4, Mospd3
